# autosomal recessive spinocerebellar ataxia 8

Organism: Drosophila melanogaster
Source: Alliance of Genome Resources disease annotations
Evidence codes: IEA electronic annotation

An autosomal recessive cerebellar ataxia characterized by slowly progressive neurodegeneration resulting in gait ataxia and other cerebellar signs, spasticity, secondary musculoskeletal abnormalities, and ocular movement anomalies that has material basis in homozygous or compound heterozygous mutation in SYNE1 on chromosome 6q25.2.

Associated genes (1):
- Msp300 (Muscle-specific protein 300 kDa): implicated via orthology, IEA based on SYNE1 (Hsa)

Identifier: DOID:0111618
Synonyms: Arca1; autosomal recessive ataxia, Beauce type; Autosomal Recessive Cerebellar Ataxia Type 1; recessive ataxia of Beauce; SCAR8; SYNE1-related autosomal recessive cerebellar ataxia
Parent terms: is a autosomal recessive cerebellar ataxia
